Organism: Nakaseomyces glabratus CBS 138
Source: Gene Ontology annotations
Aspect: molecular function
Evidence codes: ISS sequence or structural similarity

Genes annotated directly (1):
- TRL1: enables, ISS PMID:41306651

GO term: RNA ligase (ATP) activity
Catalysis of the reaction: ATP + (ribonucleotide)n-3'-hydroxyl + 5'-phospho-(ribonucleotide)m = (ribonucleotide)n+m + AMP + diphosphate.
Identifier: GO:0003972
Parent terms: is a RNA ligase activity
